Organism: Homo sapiens
Source: Harmonizome dataset dbGAP Gene-Trait Associations
Set type: trait
Association: gene-trait associations curated from genetic association studies
Measurement: genetic association by data aggregation from genome-wide association and other genetic association studies

Genes (2):
MTMR4 MPPED2

Gene set: Dental Caries
Localized destruction of the tooth surface initiated by decalcification of the enamel followed by enzymatic lysis of organic structures and leading to cavity formation. If left unchecked, the cavity may penetrate the enamel and dentin and reach the pulp. The three most prominent theories used to explain the etiology of the disease are that acids produced by bacteria lead to decalcification; that micro-organisms destroy the enamel protein; or that keratolytic micro-organisms produce chelates that lead to decalcification. (Experimental Factor Ontology, EFO_0003819)
